Organism: Homo sapiens
Source: Harmonizome dataset GeneSigDB Published Gene Signatures
Set type: PubMedID
Association: gene-PubMedID associations by PubMedID of publication reporting gene signature
Measurement: association by data aggregation

Genes (27):
- MYC (MYC proto-oncogene, bHLH transcription factor)
- KCNN3 (potassium calcium-activated channel subfamily N member 3)
- CORO1A (coronin 1A)
- KIAA0040 (KIAA0040)
- ITGAL (integrin subunit alpha L)
- TPD52 (tumor protein D52)
- GM2A (ganglioside GM2 activator)
- CLK1 (CDC like kinase 1)
- CD53 (CD53 molecule)
- RUBCN (rubicon autophagy regulator)
- HCLS1 (hematopoietic cell-specific Lyn substrate 1)
- OPCML (opioid binding protein/cell adhesion molecule like)
- ABCD3 (ATP binding cassette subfamily D member 3)
- CKB (creatine kinase B)
- BNIP2 (BCL2 interacting protein 2)
- CTRB1 (chymotrypsinogen B1)
- TFAP4 (transcription factor AP-4)
- ACO2 (aconitase 2)
- JCHAIN (joining chain of multimeric IgA and IgM)
- BTK (Bruton tyrosine kinase)
- INPP5D (inositol polyphosphate-5-phosphatase D)
- SEC61B (SEC61 translocon subunit beta)
- TMSB4X (thymosin beta 4 X-linked)
- HINT1 (histidine triad nucleotide binding protein 1)
- BTG2 (BTG anti-proliferation factor 2)
- ETV5 (ETS variant transcription factor 5)
- HADHA (hydroxyacyl-CoA dehydrogenase trifunctional multienzyme complex subunit alpha)

Gene list: 12925741-Figure11
Study: PMID:12925741
Link: http://genesigdb.org/genesigdb/signaturedetail.jsp?signatureId=12925741-Figure11
